deoxyribonucleotide catabolic process
Escherichia coli K-12, Gene Ontology annotations

The chemical reactions and pathways resulting in the breakdown of a deoxyribonucleotide, a compound consisting of deoxyribonucleoside (a base linked to a deoxyribose sugar) esterified with a phosphate group at either the 3' or 5'-hydroxyl group of the sugar.

Identifier: GO:0009264
Synonyms: deoxyribonucleotide breakdown; deoxyribonucleotide catabolism; deoxyribonucleotide degradation
Parent terms: is a catabolic process; is a deoxyribonucleotide metabolic process
Aspect: biological process
Evidence codes: IBA biological aspect of ancestor; IEA electronic annotation; IMP mutant phenotype

Genes annotated directly (3):
- yhfW (putative mutase YhfW): involved in, IBA
- deoB (phosphopentomutase): acts upstream of or within, IMP PMID:4873559 | involved in, IBA
- deoC (deoxyribose-phosphate aldolase): acts upstream of or within, IMP PMID:5340684 | involved in, IEA
